# opioid peptide activity

Organism: Sus scrofa
Source: Gene Ontology annotations
Aspect: molecular function
Evidence codes: IBA biological aspect of ancestor; IEA electronic annotation

Naturally occurring peptide that is an opioid (any non-alkaloid having an opiate-like effect that can be reversed by naloxone or other recognized morphine antagonist). These include Leu- and Met-enkephalin, dynorphin and neoendorphin, alpha, beta, gamma and delta endorphins formed from beta-lipotropin, various pronase-resistant peptides such as beta casamorphin, and other peptides whose opiate-like action seems to be indirect.

Genes annotated directly (4):
- CDC42EP2 (CDC42 effector protein 2): enables, IEA
- PDYN (prodynorphin): enables, IBA
- PENK (proenkephalin): enables, IBA
- PNOC (prepronociceptin): enables, IBA

Identifier: GO:0001515
Parent terms: is a receptor ligand activity
